TCF21 (transcription factor 21)
Homo sapiens, ChEA3 tissue library, breast

Content: genes co-expressed with the factor in samples of this tissue

Co-expressed genes (300):
KIR3DX1, RP11-308D16.2, AC008072.1, CT476828.20, EFCAB12, DPY19L2P2, CT476828.21, CT476828.5, RP11-455G16.1, NDP, REDIC1, RP5-1000K24.2, PATE4, RP11-74M13.4, LINC02898, RP11-169L17.3, GADL1, MED9, SLC7A14, LRRTM4, FAM169BP, ZNF670-ZNF695, POU6F2, ZSCAN5A, SLC6A20,
AL023806.1, CDH8, ZKSCAN3, AGBL4, CAPS2, GALR1, ROCK1P1, C13orf42, ALG11, HYAL4, GSG1, C12orf60, GTF2IP7, RP11-10O17.1, EPS15P1, SFTPB, STK33, SCN3B, C4orf36, AC156455.2, OLA1P3, IGFL4, CYB5R5, GOLGA8R, SIGLEC8,
SLC26A8, RDH16, ARHGAP22, CDC27P3, DNAH9, PACRGL, REXO1L1P, RILPL2, RP11-47I22.4, FYB2, EPPIN, MCF2L2, SPP2, INO80C, SHISA9, PDE10A, ACBD7, PPP5D1P, PATE2, C4BPB, MAB21L3, NAV3, CFAP221, CFAP92, SMIM31,
CDKL5, SLC4A5, PCDHA4, CTD-3006G17.2, UNC80, EYS, GOLGA6L22, KCNE1, ZNF70, SERTAD4BP, TEX35, AL590235.1, ZC3H11D, FGF13, HTRA4, ADGRF5P1, TCAF2, CCDC38, TPH2, ZNF19, FAM135B, AC017081.1, AC017081.3, LPAL2, SLC30A4,
ZFPM2, HERC2P5, AC073333.1, TOGARAM2, PCDHB1, KLRD1, HERC2P8, CRYBB2P1, IZUMO1, CYP11A1, AL023875.1, ATP10B, NMNAT1, RP1L1, DUX4L19, CDKL3, NOX5, ZNF506, PARP15, OR7E94P, AC007326.1, OTOA, AL136097.1, ELOA3P, ACOT11,
HTN3, CCT6B, SLFN12L, GLIPR1L2, EPB41L4A, PGM5P2, CYB5R4, CECR2, BCO2, CCR4, SLC14A2, CCNYL2, KSR2, AP005901.1, AF111168.1, CA5A, RASEF, TMEM182, RP11-586D19.1, TMEM236, COL28A1, HYKK, KLHL33, L2HGDH, GSTT4,
GNRHR2, EFCAB3, VENTX, CCDC125, MYOM3, TTC34, HTN1, CHRNA7, RP11-307A17.2, MZB1, C2orf81, SAG, ABCC9, RP11-484L7.2, GYG2P1, LCTL, DDX25, ZNF716, CES3, FOXL2NB, ZNF554, CSMD1, WTIP, CCDC30, MYLK3,
CTCFL, RP11-526A4.1, ZNF774, CACNB4, AC008132.13, AC109486.1, MIR9-1HG, TRIM72, CTD-2311M21.2, HAP1, HOXB13, KCTD19, ZNF225, FAM153B, CASP10, ADGRE4P, RP11-536C10.3, C1QTNF9, WDPCP, CTD-3088G3.8, GRAMD4P3, ZSWIM1, FBXO48, AC009060.1, CFAP69,
RP11-111M22.2, KCNV1, ZNF549, DNAAF4, AKR1B15, RP11-749H20.3, CDC27P1, NPAP1P3, KIF6, MEIOC, SV2B, SCRN3, TCF23, ABHD12B, FAM241A, HHLA1, NPHP1, ALG9, NPFFR1, HERC2P4, ACTL11P, DRAXIN, ITGB3BP, RP1-274L7.4, CHST6,
TRMT9B, TMEM212, PNLIPRP1, KIAA2012, ZNF471, GPALPP1, XKR4, ANXA13, TPRXL, XKR5, NPAP1, RNFT2, TMC2, CABP1, AC004813.1, NOS1, CYP3A5, AC079753.4, OR7A5, ACSM2A, GOLGA6L2, ETFBKMT, HINFP, VWA3B, PEAK1,
ZNF519, ARHGAP28, ZNF665, ZNF493, AC009299.4, DCDC1, CHP2, UQCRHL, FAM228B, RP11-231P20.2, DNAL1, SULT1C5P, TIMM50, CECR7, CCDC90B, KIAA1328, ZNF713, EYA3, LDHAL6CP, DNM1P34, NEDD4, KIAA1210, DACT3, ZNF429, PRDM7,
NUGGC, RP11-153M7.3, MTRFR, AP4S1, FAM197Y8, MINAR2, MSANTD1, CMSS1, ZNF527, RP11-286N22.8, FBXL18, MRPS5, MORN3, XKR9, FAM106A, MGAT4C, KCNA7, MTO1, ZNF850, APOL4, AGBL1, ONECUT3, WDR31, ORC4, CCDC122
